Kearns-Sayre syndrome
Saccharomyces cerevisiae S288C, Alliance of Genome Resources disease annotations

A chronic progressive external ophthalmoplegia characterized by progressive external ophthalmoplegia, pigmentary retinopathy, and one or more of heart block, cerebellar ataxia, or a cerebrospinal fluid protein level above 100 mg/dl, that has material basis in deletion of mitochondrial DNA. Onset is before 20 years of age.

Identifier: DOID:12934
Synonyms: chronic progressive external ophthalmoplegia with myopathy; CPEO with myopathies; CPEO with myopathy; CPEO with ragged-red fibers; Kearn Sayre Mitochondrial Cytopathy; Kearns-Sayre Mitochondrial Cytopathy
Parent terms: is a cardiomyopathy; is a retinitis pigmentosa; is a chronic progressive external ophthalmoplegia; is a syndrome; is a Mitochondrial Cytopathy
Evidence codes: IEA electronic annotation

Associated genes (1):
- NHP10 (Nhp10p): implicated via orthology, IEA based on Tfam (Mmu)
